# syndrome

Organism: Xenopus tropicalis
Source: Alliance of Genome Resources disease annotations
Further genes annotated only to more specific terms: 3276
Evidence codes: IEA electronic annotation

A disease characterized by a group of signs and symptoms that occur together and characterize a particular abnormality.

Associated genes (16):
- apoo (apolipoprotein O): implicated via orthology, IEA based on Mic26-27 (Dme)
- apool (apolipoprotein O-like): implicated via orthology, IEA based on Mic26-27 (Dme)
- cdc42 (cell division cycle 42): implicated via orthology, IEA based on Cdc42 (Dme)
- donson (downstream neighbor of SON): implicated via orthology, IEA based on hd (Dme)
- nsd1 (nuclear receptor binding SET domain protein 1): implicated via orthology, IEA based on NSD (Dme)
- nsd2 (nuclear receptor binding SET domain protein 2): implicated via orthology, IEA based on NSD (Dme)
- nsd3 (nuclear receptor binding SET domain protein 3): implicated via orthology, IEA based on NSD (Dme)
- rps23 (ribosomal protein S23): implicated via orthology, IEA based on RpS23 (Dme)
- scaf4 (SR-related CTD associated factor 4): implicated via orthology, IEA based on Isha (Dme)
- scaf8 (SR-related CTD associated factor 8): implicated via orthology, IEA based on Isha (Dme)
- slc10a7 (solute carrier family 10 member 7): implicated via orthology, IEA based on Slc10a7 (Mmu)
- srebf2 (sterol regulatory element binding transcription factor 2): implicated via orthology, IEA based on SREBF2 (Hsa)
- svip (small VCP/p97-interacting protein): implicated via orthology, IEA based on Svip (Dme)
- zdhhc15 (zinc finger DHHC-type containing 15): implicated via orthology, IEA based on CG1407 (Dme)
- zdhhc2 (zinc finger DHHC-type containing 2): implicated via orthology, IEA based on CG1407 (Dme)
- zdhhc20 (zinc finger, DHHC-type containing 2): implicated via orthology, IEA based on CG1407 (Dme)

Identifier: DOID:225
Synonyms: symptom cluster; symptom clusters; syndromes
Parent terms: is a disease
Child terms with annotated genes: restless legs syndrome (10); Stevens-Johnson syndrome (35); xeroderma pigmentosum (12); Asperger syndrome (1); mulibrey nanism (1); Frasier syndrome (1); Usher syndrome (15); Gitelman syndrome (4); Brugada syndrome (8); Sertoli cell-only syndrome (5); yellow nail syndrome (1); Donohue syndrome (1); Carney complex (2); Alstrom syndrome (1); Netherton syndrome (4); Weill-Marchesani syndrome (4); Barth syndrome (4); Liddle syndrome (10); Gamstorp-Wohlfart syndrome (2); visceral heterotaxy (54); Walker-Warburg syndrome (15); orofacial cleft (71); Seckel syndrome (14); Senior-Loken syndrome (9); asphyxiating thoracic dystrophy (21); triple-A syndrome (1); Aicardi-Goutieres syndrome (10); Allan-Herndon-Dudley syndrome (1); oculocutaneous albinism (37); Rh deficiency syndrome (1); arterial tortuosity syndrome (3); Arts syndrome (4); Baller-Gerold syndrome (2); Bart-Pumphrey syndrome (1); Beare-Stevenson cutis gyrata syndrome (1); fetal alcohol syndrome (2); Birk-Barel syndrome (1); Bjornstad syndrome (1); Borjeson-Forssman-Lehmann syndrome (1); Bowen-Conradi syndrome (1); brachydactyly-syndactyly syndrome (1); branchiooculofacial syndrome (1); Brown-Vialetto-Van Laere syndrome (3); electroclinical syndrome (226); infancy electroclinical syndrome (20); ornithine translocase deficiency (3); deafness-dystonia-optic neuronopathy syndrome (2); ARC syndrome (2); Armfield syndrome (1); hydrolethalus syndrome (2); Ogden syndrome (1); proximal symphalangism (2); persistent Mullerian duct syndrome (2); short QT syndrome (5); multiple synostoses syndrome (4); cerebral creatine deficiency syndrome (3); Kahrizi syndrome (1); temtamy preaxial brachydactyly syndrome (1); urofacial syndrome (2); CHARGE syndrome (6)
